Organism: Homo sapiens
Source: DisGeNET, all sources
Class: Disease or Syndrome

Score below 0.1, mostly text-mined (15):
- IL33 (interleukin 33)
- PARP1 (poly(ADP-ribose) polymerase 1)
- GSTT1 (glutathione S-transferase theta 1)
- IFNG (interferon gamma)
- IL2RA (interleukin 2 receptor subunit alpha)
- CXCL10 (C-X-C motif chemokine ligand 10)
- ISG20 (interferon stimulated exonuclease gene 20)
- LGALS1 (galectin 1)
- CCL2 (C-C motif chemokine ligand 2)
- RIPK1 (receptor interacting serine/threonine kinase 1)
- TNFSF10 (TNF superfamily member 10)
- RAMP1 (receptor activity modifying protein 1)
- RIPK3 (receptor interacting serine/threonine kinase 3)
- HPGDS (hematopoietic prostaglandin D synthase)
- KLF14 (KLF transcription factor 14)

Disease: Immune-mediated hepatitis
UMLS: C4324396
